Organism: Xenopus tropicalis
Source: Gene Ontology annotations
Aspect: biological process
Evidence codes: IBA biological aspect of ancestor

Genes annotated directly (3):
- rad50 (RAD50 homolog, double strand break repair protein): involved in, IBA
- tep1 (telomerase associated protein 1): involved in, IBA
- xrcc3 (X-ray repair complementing defective repair in Chinese hamster cells 3): involved in, IBA

GO term: telomere maintenance via recombination
Any recombinational process that contributes to the maintenance of proper telomeric length.
Identifier: GO:0000722
Parent terms: is a telomere maintenance; is a mitotic recombination
